Organism: Homo sapiens
Source: Harmonizome dataset DisGeNET Gene-Disease Associations
Set type: disease
Association: gene-disease associations curated from genetic association studies
Measurement: genetic association by data aggregation from genome-wide association and other genetic association studies

Genes (8):
KRAS, EGFR, RBM3, BAG1, MTAP, BCL2, MRC1, ERBB3

Gene set: Periampullary Adenocarcinoma
Link: https://www.disgenet.org/browser/0/1/0/C1335377
